GO term: positive regulation of norepinephrine secretion
Species: Bos taurus
Database: Gene Ontology annotations
Description: Any process that increases the frequency, rate or extent of the regulated release of norepinephrine.
Identifier: GO:0010701
Parent terms: is a regulation of norepinephrine secretion; is a positive regulation of catecholamine secretion
Regulates: positively regulates norepinephrine secretion
Aspect: biological process
Evidence codes: ISS sequence or structural similarity

Genes annotated directly (1):
- STX1A (syntaxin 1A): involved in, ISS
